Organism: Homo sapiens
Source: Enrichr library Rummagene transcription factors
Set type: gene sets mined from supplementary tables of open-access papers
Resource: https://rummagene.com/

Genes (44):
ADAMTSL5 APOBEC3B APOBEC3D APOBEC3F APOBEC3G APOBEC3H ARHGEF39 C1QTNF7 CD109 CENPK CIP2A CLDN23 CRIP2 EHBP1L1 HSPBAP1 IL15 ITGBL1 KCNK1 LDHD LYSMD1 MESP1 MINDY1 NDUFC1 NEFL NRP1
NUDT13 PALM2AKAP2 PDGFRB PRPS1 PRRT1 PSTPIP2 PWWP2B PXMP4 RASL11B RFTN1 RIPOR2 SIX4 SLC25A23 SLC29A1 SPINT2 SYT2 TAGLN TNFAIP3 TRMT2B

Gene set: PMC7339813-Supplementary Data2.docx-63-ZNF484 ZNF484
Study: PMC7339813
